Set: PMC6815812-JCMM-23-7844-s002.xlsx-Sheet1-miR-down
Species: Homo sapiens
Database: Enrichr library Rummagene signatures
Study: PMC6815812
Set type: gene sets mined from supplementary tables of open-access papers
Resource: https://rummagene.com/

Labelled down (84):
- ALG13 (ALG13 UDP-N-acetylglucosaminyltransferase subunit)
- AMACR (alpha-methylacyl-CoA racemase)
- ARF6 (ARF GTPase 6)
- ARPP19 (cAMP regulated phosphoprotein 19)
- ATP6V0A2 (ATPase H+ transporting V0 subunit a2)
- ATXN7L1 (ataxin 7 like 1)
- BICD2 (BICD cargo adaptor 2)
- CELF1 (CUGBP Elav-like family member 1)
- CEP135 (centrosomal protein 135)
- CHML (CHM like Rab escort protein)
- CREB1 (cAMP responsive element binding protein 1)
- CRLF3 (cytokine receptor like factor 3)
- CSNK2A1 (casein kinase 2 alpha 1)
- CSNK2A3 (casein kinase 2 alpha 3)
- DCAF7 (DDB1 and CUL4 associated factor 7)
- DDR2 (discoidin domain receptor tyrosine kinase 2)
- DEK (DEK proto-oncogene)
- DONSON (DNA replication fork stabilization factor DONSON)
- ELL2 (elongation factor for RNA polymerase II 2)
- ERBIN (erbb2 interacting protein)
- FAM107B (family with sequence similarity 107 member B)
- FAM53C (family with sequence similarity 53 member C)
- FEM1C (fem-1 homolog C)
- FLVCR1 (FLVCR choline and heme transporter 1)
- GATA6 (GATA binding protein 6)
- GPATCH8 (G-patch domain containing 8)
- GRAP2 (GRB2 related adaptor protein 2)
- GRHL1 (grainyhead like transcription factor 1)
- HDGF (heparin binding growth factor)
- HECTD1 (HECT domain E3 ubiquitin protein ligase 1)
- HHLA1 (HHLA1 neighbor of OC90)
- HMGB1 (high mobility group box 1)
- HOXA7 (homeobox A7)
- HSPA4L (heat shock protein family A (Hsp70) member 4 like)
- IL20RB (interleukin 20 receptor subunit beta)
- IPMK (inositol polyphosphate multikinase)
- IST1 (IST1 factor associated with ESCRT-III)
- KIAA0232 (KIAA0232)
- KLHDC10 (kelch domain containing 10)
- LAMTOR1 (late endosomal/lysosomal adaptor, MAPK and MTOR activator 1)
- LRCH3 (leucine rich repeats and calponin homology domain containing 3)
- MAP3K9 (mitogen-activated protein kinase kinase kinase 9)
- MAPK14 (mitogen-activated protein kinase 14)
- MEOX2 (mesenchyme homeobox 2)
- MOB1B (MOB kinase activator 1B)
- N4BP2 (NEDD4 binding protein 2)
- NFATC2 (nuclear factor of activated T cells 2)
- NPTN (neuroplastin)
- NUP188 (nucleoporin 188)
- OSMR (oncostatin M receptor)
- PDPK1 (3-phosphoinositide dependent protein kinase 1)
- PDPK2P (3-phosphoinositide dependent protein kinase 2, pseudogene)
- PEX3 (peroxisomal biogenesis factor 3)
- PHB2 (prohibitin 2)
- PIAS1 (protein inhibitor of activated STAT 1)
- PLEKHA1 (pleckstrin homology domain containing A1)
- PLEKHF2 (pleckstrin homology and FYVE domain containing 2)
- POLR3F (RNA polymerase III subunit F)
- PRR14L (proline rich 14 like)
- PSME4 (proteasome activator subunit 4)
- RACGAP1 (Rac GTPase activating protein 1)
- RBBP4 (RB binding protein 4, chromatin remodeling factor)
- RLN1 (relaxin 1)
- RLN2 (relaxin 2)
- RWDD2A (RWD domain containing 2A)
- SELENOF (selenoprotein F)
- SGIP1 (SH3GL interacting endocytic adaptor 1)
- SHCBP1 (SHC binding and spindle associated 1)
- STAT1 (signal transducer and activator of transcription 1)
- STRBP (spermatid perinuclear RNA binding protein)
- SYNM (synemin)
- TMED7 (transmembrane p24 trafficking protein 7)
- TMED7-TICAM2 (TMED7-TICAM2 readthrough)
- TMEM164 (transmembrane protein 164)
- TNFSF15 (TNF superfamily member 15)
- TNKS (tankyrase)
- TSPAN31 (tetraspanin 31)
- TYRP1 (tyrosinase related protein 1)
- UBL3 (ubiquitin like 3)
- ZC3H12C (zinc finger CCCH-type containing 12C)
- ZC3H6 (zinc finger CCCH-type containing 6)
- ZHX3 (zinc fingers and homeoboxes 3)
- ZNF35 (zinc finger protein 35)
- ZNF608 (zinc finger protein 608)
